Organism: Rattus norvegicus
Source: Alliance of Genome Resources disease annotations
Evidence codes: IEA electronic annotation

Associated genes (1):
- Dag1 (dystroglycan 1): implicated via orthology, IEA based on DAG1 (Hsa), Dag1 (Mmu)

Disease: autosomal recessive limb-girdle muscular dystrophy type 2P
An autosomal recessive limb-girdle muscular dystrophy that has material basis in homozygous mutation in the gene encoding alpha-dystroglycan (DAG1) on chromosome 3p21.
Identifier: DOID:0110293
Synonyms: LGMD2P; MDDGC9; muscular dystrophy-dystroglycanopathy (limb-girdle) type C9; MUSCULAR DYSTROPHY-DYSTROGLYCANOPATHY, LIMB-GIRDLE, DAG1-RELATED; muscular dystrophy, limb-girdle, type 2P
Parent terms: is a autosomal recessive limb-girdle muscular dystrophy; is a muscular dystrophy-dystroglycanopathy; is a intellectual disability
